# Myeloid derived suppressor cell (MDSC), Kidney, Corticotroph tumor

Organism: Homo sapiens
Source: CellMarker 2.0
Tissue: Kidney
Condition: Corticotroph tumor

Marker genes (5):
- FCN1 (ficolin 1): experiment (PMID 33773184)
- S100A8 (S100 calcium binding protein A8): experiment (PMID 33773184)
- CD68 (CD68 molecule): experiment (PMID 33773184)
- CD14 (CD14 molecule): experiment (PMID 33773184)
- VCAN (versican): experiment (PMID 33773184)

Cell Ontology: CL:0000889
Papers: A human ACTH-secreting corticotroph tumoroid model: Novel Human ACTH-Secreting Tumor Cell in vitro Model. EBioMedicine 2021 (PMID 33773184)
